# T Cell Receptor Signaling Pathway

Organism: Homo sapiens
Source: SMPDB, Enrichment Map gene sets

Genes (37):
- RAF1 (Raf-1 proto-oncogene, serine/threonine kinase)
- PLCG1 (phospholipase C gamma 1)
- PRKCB (protein kinase C beta)
- PTPN7 (protein tyrosine phosphatase non-receptor type 7)
- SHC1 (SHC adaptor protein 1)
- FOS (Fos proto-oncogene, AP-1 transcription factor subunit)
- RELA (RELA proto-oncogene, NF-kB subunit)
- RASGRP1 (RAS guanyl releasing protein 1)
- LAT (linker for activation of T cells)
- PPP3CB (protein phosphatase 3 catalytic subunit beta)
- RAC1 (Rac family small GTPase 1)
- VAV1 (vav guanine nucleotide exchange factor 1)
- MAP3K1 (mitogen-activated protein kinase kinase kinase 1)
- GRB2 (growth factor receptor bound protein 2)
- MAPK8 (mitogen-activated protein kinase 8)
- CD3G (CD3 gamma subunit of T-cell receptor complex)
- CD247 (CD247 molecule)
- NFKB1 (nuclear factor kappa B subunit 1)
- NFKBIA (NFKB inhibitor alpha)
- MAPK3 (mitogen-activated protein kinase 3)
- PIK3R1 (phosphoinositide-3-kinase regulatory subunit 1)
- RASGRF1 (Ras protein specific guanine nucleotide releasing factor 1)
- NFAT5 (nuclear factor of activated T cells 5)
- SYK (spleen associated tyrosine kinase)
- PRKCA (protein kinase C alpha)
- ELK1 (ETS transcription factor ELK1)
- JUN (Jun proto-oncogene, AP-1 transcription factor subunit)
- PPP3CA (protein phosphatase 3 catalytic subunit alpha)
- MAP2K1 (mitogen-activated protein kinase kinase 1)
- LCK (LCK proto-oncogene, Src family tyrosine kinase)
- HRAS (HRas proto-oncogene, GTPase)
- UBC (ubiquitin C)
- CD3E (CD3 epsilon subunit of T-cell receptor complex)
- CALM3 (calmodulin 3)
- CD3D (CD3 delta subunit of T-cell receptor complex)
- FYN (FYN proto-oncogene, Src family tyrosine kinase)
- MAP2K7 (mitogen-activated protein kinase kinase 7)

Identifier: SMP0120959
